Organism: Drosophila melanogaster
Source: FlyEnrichr library GO Biological Process GeneRIF Predicted zscore
Set type: genes predicted for the term from their co-expression with genes already linked to it

Genes (24):
AGO2, Akt, bsf, Chc, cher, Cyfip, Kat60, Khc, l(2)gd1, Map205, Myd88, Myo31DF, mys, Ns2, Pak3, pes, Rab6, Rme-8, Rok, RtGEF, sktl, Src42A, stac, Su(dx)

Gene list: myosin filament organization (GO:0031033)
